Gene set: l-glutamate transmembrane transport
Species: Homo sapiens
Database: Harmonizome dataset GO Biological Process Annotations
Description: The directed movement of L-glutamate across a membrane. (Gene Ontology, GO_0089711)
Link: http://amigo.geneontology.org/amigo/term/GO:0089711
Set type: biological process
Association: gene-biological process associations from curated gene annotations
Measurement: association by literature curation

Genes (13):
SLC1A3, SLC38A7, SLC17A8, SLC1A2, SLC17A6, SLC1A6, SLC7A11, SLC25A13, SLC25A22, SLC1A1, SLC1A7, SLC17A7, SLC25A12
